# mitochondrial inner membrane peptidase complex

Organism: Saccharomyces cerevisiae S288C
Source: Gene Ontology annotations
Aspect: cellular component
Evidence codes: IBA biological aspect of ancestor; IEA electronic annotation; IPI physical interaction; NAS non-traceable author statement

Protease complex of the mitochondrial inner membrane, consisting of at least two subunits, involved in processing of both nuclear- and mitochondrially-encoded proteins targeted to the intermembrane space.

Genes annotated directly (3):
- IMP2 (endopeptidase catalytic subunit): part of, NAS PMID:10821182; IPI with IMP1 PMID:8132591; IPI with IMP1 PMID:8266095; IEA; 1 more
- IMP1 (endopeptidase catalytic subunit IMP1): part of, NAS PMID:10821182; IPI with IMP2 PMID:8266095; IBA
- SOM1 (Som1p): part of, IPI with IMP1 PMID:10821182; NAS PMID:10821182; IEA

Identifier: GO:0042720
Synonyms: mitochondrion inner membrane peptidase complex
Parent terms: is a inner mitochondrial membrane protein complex; is a serine-type endopeptidase complex
